Organism: Rattus norvegicus
Source: Gene Ontology annotations
Aspect: biological process
Evidence codes: IEA electronic annotation; ISO sequence orthology; ISS sequence or structural similarity

Genes annotated directly (2):
- Nrp1 (neuropilin 1): involved in, ISS; IEA; ISO
- Vegfa (vascular endothelial growth factor A): involved in, ISS; ISO

Further genes annotated to more specific terms (4):
- Dab1 (DAB adaptor protein 1)
- Lhx1 (LIM homeobox 1)
- Olig3 (oligodendrocyte transcription factor 3)
- Reln (reelin)

GO term: motor neuron migration
The orderly movement of a motor neuron from one site to another. A motor neuron is an efferent neuron that passes from the central nervous system or a ganglion toward or to a muscle and conducts an impulse that causes movement.
Identifier: GO:0097475
Parent terms: is a neuron migration
Child terms with annotated genes: spinal cord motor neuron migration (4)
